Perognathus fasciatus: curated Gene Ontology annotations
Source: UniProt-GOA
Evidence codes: ISS sequence or structural similarity

mitochondrial inner membrane (cellular component, GO:0005743)
- MT-CYB (Cytochrome b): located in, ISS
